TSPAN33
Homo sapiens, miEAA, miRTarBase mature

microRNAs (3):
hsa-miR-10a-5p, hsa-miR-10b-5p, hsa-miR-484
